GO term: HAUS complex
Species: Bos taurus
Database: Gene Ontology annotations
Description: A protein complex that localizes to interphase centrosomes and to mitotic spindle tubules and regulates mitotic spindle assembly and centrosome integrity; in human, the complex consists of eight subunits, some of which are homologous to subunits of the Drosophila Augmin complex.
Identifier: GO:0070652
Synonyms: HAUS augmin complex
Parent terms: is a microtubule associated complex
Aspect: cellular component
Evidence codes: IBA biological aspect of ancestor; IEA electronic annotation; ISS sequence or structural similarity

Genes annotated directly (3):
- HAUS3 (HAUS augmin like complex subunit 3): part of, IEA; IBA
- HAUS1 (HAUS augmin like complex subunit 1): part of, IEA; ISS; IBA
- HAUS4 (HAUS augmin like complex subunit 4): part of, IEA; IBA

Genes annotated directly: part of, IEA (4):
- HAUS7 (HAUS augmin like complex subunit 7)
- HAUS5 (HAUS augmin like complex subunit 5)
- HAUS6 (HAUS augmin like complex subunit 6)
- HAUS2 (HAUS augmin like complex subunit 2)
